# ATRIAL SEPTAL DEFECT

Organism: Homo sapiens
Source: Enrichr library ClinVar 2025
Set type: genes associated with a disease
Resource: https://www.ncbi.nlm.nih.gov/clinvar/

Genes (11):
ACTC1 CITED2 GATA4 GATA6 MYH6 MYH7 MYLK NKX2-5 TAB2 TBX20 TLL1
